myocardial ventricular hypertrabeculation
Mus musculus, Mouse Genome Informatics, Mammalian Phenotype annotations of single-gene genotypes

presence of prominent trabeculations and deep intratrabecular recesses in the wall of the ventricle; the recesses communicate with the main chamber and in some cases with the coronary circulation

Identifier: MP:0014519
Synonyms: myocardial ventricular noncompaction
Parent terms: is a abnormal ventricle myocardium morphology; is a myocardial hypertrabeculation

Genes whose perturbation gives this phenotype (3):
- Nprl3 (nitrogen permease regulator-like 3): Nprl3<tm1.1Drhi>/Nprl3<tm1.1Drhi> PMID:22538705
- Ctcf (CCCTC-binding factor): Ctcf<em1Hyao>/Ctcf<em1Hyao> PMID:38951485
- Rbpms (RNA binding protein gene with multiple splicing): Rbpms<em1Eno>/Rbpms<em1Eno> PMID:35472321
